Organism: Homo sapiens
Source: Harmonizome dataset GO Molecular Function Annotations 2023
Set type: molecular function
Association: gene-molecular function associations from curated gene annotations
Measurement: association by literature curation

Genes (8):
- ABCC11 (ATP binding cassette subfamily C member 11)
- ABCC4 (ATP binding cassette subfamily C member 4 (PEL blood group))
- ABCC5 (ATP binding cassette subfamily C member 5)
- SLC25A17 (solute carrier family 25 member 17)
- SLC25A19 (solute carrier family 25 member 19)
- SLC25A32 (solute carrier family 25 member 32)
- SLC25A33 (solute carrier family 25 member 33)
- SLC25A36 (solute carrier family 25 member 36)

Gene set: nucleotide transmembrane transporter activity
Catalysis of the transfer of a nucleotide, any compound consisting of a nucleoside that is esterified with (ortho)phosphate, from one side of a membrane to the other. (Gene Ontology, GO_0015215)
Link: http://amigo.geneontology.org/amigo/term/GO:0015215
